Organism: Homo sapiens
Source: Enrichr library Virus-Host PPI P-HIPSTer 2020
Set type: human proteins that interact, or are predicted to interact, with a virus or viral protein
Resource: http://phipster.org/

Genes (39):
APP, ATM, ATP1B1, BAG3, BRCA1, C2, C4BPB, CD101, CD46, CD55, CD8A, CFH, CFHR1, CFHR2, CFHR3, CFHR4, CFHR5, CSMD1, CSMD2, CSMD3, CSNK2A1, CSNK2A2, ELAVL1, EP300, FBLN7,
FN1, GABBR1, GRB2, ICAM1, ITGA4, ITSN1, NPM1, SELP, SEZ6L2, SRC, SUMO2, SUSD4, SVEP1, VCAM1

Gene set: Human enterovirus 79 1C (VP3)
